gga-miR-12208-3p
Gallus gallus, miRDB v6.0

Method: targets predicted by MirTarget, scored from 50 to 100; a score above 80 is most likely real

Predicted targets, score 80 to 90 (123):
- FGF6 (fibroblast growth factor 6)
- GNAZ (G protein subunit alpha z)
- PPM1L (protein phosphatase, Mg2+/Mn2+ dependent 1L)
- AGAP1 (ArfGAP with GTPase domain, ankyrin repeat and PH domain 1)
- ITSN2 (intersectin 2)
- ZNF148 (zinc finger protein 148)
- FBXO8 (F-box protein 8)
- CAMLG (calcium modulating ligand)
- THAP5 (THAP domain containing 5)
- TPRA1 (transmembrane protein adipocyte associated 1)
- LAMB3 (laminin subunit beta 3)
- SNX16 (sorting nexin 16)
- GUCY2C (guanylate cyclase 2C)
- RCOR1 (REST corepressor 1)
- MCU (mitochondrial calcium uniporter)
- MARCHF1 (membrane associated ring-CH-type finger 1)
- MAMLD1 (mastermind like domain containing 1)
- XRCC3 (X-ray repair cross complementing 3)
- WTAP (Wilms tumor 1 associated protein)
- NDUFAF4 (NADH:ubiquinone oxidoreductase complex assembly factor 4)
- CDS1 (CDP-diacylglycerol synthase 1)
- C1orf21 (C1orf21 homolog)
- ZNF143 (zinc finger protein 143)
- EED (embryonic ectoderm development)
- SLC24A3 (solute carrier family 24 member 3)
- TP53INP1 (tumor protein p53 inducible nuclear protein 1)
- MYRIP (myosin VIIA and Rab interacting protein)
- NAV2 (neuron navigator 2)
- STRADB (STE20-related kinase adaptor beta)
- NDNF (neuron-derived neurotrophic factor)
- UXS1 (UDP-glucuronate decarboxylase 1)
- PAG1 (phosphoprotein membrane anchor with glycosphingolipid microdomains 1)
- DMD (dystrophin)
- CDH11 (cadherin 11)
- POLR1E (RNA polymerase I subunit E)
- PDCD6IP (programmed cell death 6 interacting protein)
- DCK2 (deoxycytidine kinase 2)
- RICTOR (RPTOR independent companion of MTOR complex 2)
- AP4S1 (adaptor related protein complex 4 sigma 1 subunit)
- STX18 (syntaxin 18)
- MAP4K4 (mitogen-activated protein kinase kinase kinase kinase 4)
- NIPAL3 (NIPA like domain containing 3)
- FAM234B (family with sequence similarity 234 member B)
- EPS8 (epidermal growth factor receptor pathway substrate 8)
- ZNF592 (zinc finger protein 592)
- STRIP2 (striatin interacting protein 2)
- CREB3L2 (cAMP responsive element binding protein 3 like 2)
- PTPN22 (protein tyrosine phosphatase non-receptor type 22)
- RNF43 (ring finger protein 43)
- NLN (neurolysin)
- SRM (spermidine synthase)
- FOS (Fos proto-oncogene, AP-1 transcription factor subunit)
- KLF6 (Kruppel like factor 6)
- GMPS (guanine monophosphate synthase)
- UBE2E2 (ubiquitin conjugating enzyme E2 E2)
- EDIL3 (EGF like repeats and discoidin domains 3)
- IARS2 (isoleucyl-tRNA synthetase 2, mitochondrial)
- GNA12 (G protein subunit alpha 12)
- MET (MET proto-oncogene, receptor tyrosine kinase)
- GNG12 (G protein subunit gamma 12)
- RAB8B (RAB8B, member RAS oncogene family)
- CACNB2 (calcium voltage-gated channel auxiliary subunit beta 2)
- GPR85 (G protein-coupled receptor 85)
- TRAF3 (TNF receptor associated factor 3)
- PPFIBP1 (PPFIA binding protein 1)
- SEMA3D (semaphorin 3D)
- KCTD20 (potassium channel tetramerization domain containing 20)
- RAB43 (RAB43, member RAS oncogene family)
- MAPK4 (mitogen-activated protein kinase 4)
- BNIP3L (BCL2 interacting protein 3 like)
- RETREG2 (reticulophagy regulator family member 2)
- KAT14 (lysine acetyltransferase 14)
- STXBP3 (syntaxin binding protein 3)
- NT5C1B (5'-nucleotidase, cytosolic IB)
- TMEFF1 (transmembrane protein with EGF-like and two follistatin-like domains 1)
- ROCK2 (Rho associated coiled-coil containing protein kinase 2)
- TRIM36 (tripartite motif containing 36)
- GRIA4 (glutamate ionotropic receptor AMPA type subunit 4)
- STEAP2 (STEAP2 metalloreductase)
- AFF3 (AF4/FMR2 family member 3)
- DNM1L (dynamin 1 like)
- CEP295 (centrosomal protein 295)
- NDUFAF7 (NADH:ubiquinone oxidoreductase complex assembly factor 7)
- DUSP8 (dual specificity phosphatase 8)
- FAT4 (FAT atypical cadherin 4)
- ROCK1 (Rho-associated, coiled-coil containing protein kinase 1)
- SEPTIN8 (septin 8)
- BNIP2 (BCL2 interacting protein 2)
- PTPRB (protein tyrosine phosphatase, receptor type B)
- RASGEF1C (RasGEF domain family member 1C)
- TRAK1 (trafficking kinesin protein 1)
- TLE4 (transducin like enhancer of split 4)
- TRPM7 (transient receptor potential cation channel subfamily M member 7)
- PRR15 (proline rich 15)
- GRB2 (growth factor receptor bound protein 2)
- PDE8B (phosphodiesterase 8B)
- HHEX (hematopoietically expressed homeobox)
- RPS6KA6 (ribosomal protein S6 kinase A6)
- CCNE2 (cyclin E2)
- SNCAIP (synuclein alpha interacting protein)
- PUM1 (pumilio RNA binding family member 1)
- UQCR10 (ubiquinol-cytochrome c reductase, complex III subunit X)
- RHOA (ras homolog family member A)
- MKRN4P (makorin ring finger protein 4, pseudogene)
- GRID2 (glutamate ionotropic receptor delta type subunit 2)
- PABIR2 (family with sequence similarity 122A)
- KPNA1 (karyopherin subunit alpha 1)
- AKAP11 (A-kinase anchoring protein 11)
- ZFYVE16 (zinc finger FYVE-type containing 16)
- MFAP3L (microfibrillar associated protein 3 like)
- SLC9A6 (solute carrier family 9 member A6)
- FAM117B (family with sequence similarity 117 member B)
- ADCY7 (adenylate cyclase 7)
- CACNA1D (calcium voltage-gated channel subunit alpha1 D)
- CPNE2 (copine 2)
- PNPLA4 (patatin like phospholipase domain containing 4)
- TOE1 (target of EGR1, exonuclease)
- MDH1 (malate dehydrogenase 1)
- NFYA (nuclear transcription factor Y subunit alpha)
- WBP1L (WW domain binding protein 1-like)
- BEND4 (BEN domain containing 4)
- CCNC (cyclin C)
- STRBP (spermatid perinuclear RNA binding protein)

Predicted targets, score 90 to 100 (76):
YIPF4, FABP1, JAZF1, ZCCHC10, JAG1, NOVA1, GLIS1, ZC4H2, NRP2, USP34, ERBIN, FYCO1, MPPED1, PBLD, RIPK4, ELOVL7, PEAK1, HEATR5B, CDKN1B, CCDC186, CAMKK2, SYNE3, SKIV2L2, DCUN1D1, LMLN,
PLEKHG7, VPS4B, CLOCK, PHF12, DYRK2, XKR4, C5orf24, RBMS1, SSH1, RFX4, RTF1, SUCLA2, NF1, RFC1, ZZZ3, CACHD1, MYPN, RAB14, USP6NL, FXR1, CYP51A1, LETM1, EXPH5, WDFY3, CSRP2,
OGFRL1, NPAS3, TSPAN4, GULP1, TMEM136C, PSMG3, CCN2, CEP350, RUNX1T1, SYTL5, TMEM50A, PECR, AFF4, MCM8, PAFAH1B1, GLDC, CERK, ZEB1, SREK1, POLD3, GMNN, KIF1B, FAM53B, C16orf52, HECTD2,
USP47

Transcript models since retired from RefSeq, score 80 or more (173):
XM_015278736 XM_015288956 XM_015275148 XM_015280444 XM_015282770 XM_001231916 XM_015293232 XM_015277608 XM_004949280 XM_015279041 XM_015292988 XM_015292981 XM_015280167 XM_015282943 XM_015274672 XM_015275149 XM_015284174 XM_004942407 XM_004942402 XM_004940143 XM_004935725 XM_015280169 XM_015277606 XM_015280175 XM_015292997
XM_015287818 XM_015289199 XM_015292979 XM_015292993 XM_015289573 XM_015280833 XM_015280154 XM_015280448 XM_015278738 XM_015290497 XM_015281305 XM_003642083 XM_015298876 XM_015281452 XM_015277604 XM_015282946 XM_015281731 XM_015292992 XM_015292990 XM_015292978 XM_015278680 XM_015280165 XM_015282776 XM_015285651 XM_004939934
XM_015290139 XM_004949283 XM_015293005 XM_015284279 XM_015289190 XM_015292976 XM_004943729 XM_015292989 XM_015280708 XM_015289185 XM_015280179 XM_015285386 XM_015278735 XM_004942404 XM_015280152 XM_015281732 XM_015279006 XM_015289626 XM_015292983 XM_015273997 XM_015280443 XM_004949281 XM_015280177 XM_015280182 XM_015292406
XM_015278293 XM_015278740 XM_015283228 XM_015294063 XM_015292980 XM_015280830 XM_004949286 XM_015292982 XM_015275147 XM_015281451 XM_015292999 XM_004934502 XM_015287823 XM_015290145 XM_015295376 XM_015295378 XM_015292994 XM_001234280 XM_004949282 XM_015286699 XM_015292985 XM_015282771 XM_015281730 XM_015275530 XM_015293002
XM_015290147 XM_015290144 XM_015285649 XM_015288740 XM_004942018 XM_004949285 XM_015293000 XM_015290266 XM_015281080 XM_015286703 XM_001233410 XM_015277610 XM_015290496 XM_015289967 XM_015280178 XM_004942406 XM_015290495 XM_015280834 XM_015277805 XM_421732 XM_015290136 XM_015281968 XM_004939933 XM_015281985 XM_015280445
XM_015292991 XM_004945034 XM_015278739 XM_015290140 XM_015280157 XM_420414 XM_421038 XM_015280062 XM_015285648 XM_015296350 XM_015273987 XM_015282854 XM_015277800 XM_015281453 XM_015280180 XM_015275146 XM_015280829 XM_015275753 XM_004949600 XM_015280441 XM_015280823 XM_015276819 XM_015289192 XM_015292984 XM_015281392
XM_015278509 XM_015299044 XM_015279087 XM_015278742 XM_015275439 XM_015299043 XM_004937021 XM_015286702 XM_015292975 XM_015280166 XM_015298990 XM_015290143 XM_015292986 XM_015278958 XM_015280831 XM_015279424 XM_004938871 XM_015281532 XM_015280450 XM_015292977 XM_015280446 XM_015281729 XM_015280168
